Organism: Homo sapiens
Source: Enrichr library PFOCR Pathways 2023
Set type: genes read from a pathway figure of a published paper
Resource: https://pfocr.wikipathways.org/

Genes (15):
- C5 (complement C5)
- CD59 (CD59 molecule (CD59 blood group))
- C9 (complement C9)
- C2 (complement C2)
- CR1 (complement C3b/C4b receptor 1 (Knops blood group))
- FLNB (filamin B)
- TCN1 (transcobalamin 1)
- MBP (myelin basic protein)
- C7 (complement C7)
- C4A (complement C4A (Chido/Rodgers blood group))
- C3 (complement C3)
- C6 (complement C6)
- C4B (complement C4B (Chido/Rodgers blood group))
- FH (fumarate hydratase)
- CD59B

Set: PMC6940904 F1
Study: PMC6940904
